Factor: TP73 (tumor protein p73)
Species: Homo sapiens
Database: ChIP-Atlas target genes
Method: ChIP-seq peaks within 1 kb of the transcription start site, averaged over public experiments; at most 1,000 genes are listed

Genes ranked by mean peak score (883):
MDM2, PTCHD4, CRPPA, ZMAT3, CPEB2, DCP1B, AXL, REV3L, AP2A1, SESN1, HRCT1, SLC12A4, INPP5B, INPP4B, CDKN1A, RPS27L, TRAF4, PPP2R3A, TP73, ZSCAN4, SLC25A45, ADGRF5, C14orf180, NDE1, FRMD6,
ZNF524, TMEM237, DNAI3, CFLAR, MTRNR2L8, APOD, SPATA18, FBXW7, HLCS, PLAC8, MBD6, ZBTB7C, ZNF561, RAD51C, CKAP2, GRHL3, PTAFR, APOBEC3H, KLHDC7A, PLAT, PRDM1, TRMT9B, TMEM95, SCN4B, EDA2R,
AKR1B10, RILPL1, LAPTM5, H2AB3, H2AB2, H2AB1, F8A3, F8A2, F8A1, F8, EPS8, TNIP3, SRA1, HSPA4L, ZNF56P, PIDD1, ST6GALNAC3, CORO2B, MYLK3, MTRNR2L2, RXRA, UNK, ASCC3, ITPR1, EGR2,
GPR132, SLC1A4, ANKUB1, TRIM32, ASTN2, TMEM40, CPSF4, RPS8, MCC, BAX, MRE11, ANKRD49, BBC3, PRDM5, FAM193A, DHRS3, GPR87, PANK1, RNF144B, EIF2B2, PMVK, IER3, CAV2, TCF4, GAST,
CCL27, FOXK1, WNT5B, EFCAB3, PCNA, INKA1, HRAS, C12orf71, PSMB5, ME3, ZNF821, RNF19B, ELK3, PGAP1, TUSC1, IL38, CCNY, TAS2R30, ACOT6, AGPAT3, PMAIP1, TAF7L, MAP3K7CL, NPAS4, PRPSAP1,
AHCYL2, E2F7, CTHRC1, MARCHF2, RCAN1, SYNC, SZRD1, FLOT2, CD82, FCHO2, AQP10, ASIP, SLC39A10, NDUFS2, CHRNG, RGPD2, RGPD1, CSF1, BBOX1, STING1, TRIM22, CPNE8, MR1, WFDC5, AIG1,
PDE4D, CASTOR1, MIGA1, AEN, MTRNR2L10, SLC2A9, TYSND1, GASK1B, EFCAB8, SEMA3F, ZNF841, ING4, ZNF658, IKBIP, APAF1, TENM2, TCOF1, UFD1, CDC45, MGAT1, NEBL, PPP4R3C, ANKRD13C, MTRNR2L6, URGCP,
UBE2D4, PREPL, CAMKMT, DGKZ, SLX4IP, NDUFS8, ZNF326, SLC27A3, PEMT, CNOT6L, ZFYVE16, PPP1CA, NTN4, LZTS2, ABCB6, UGT3A1, TEPSIN, NDUFAF8, FAM186A, KRT5, MIMS2, TRIP6, METTL3, TM9SF4, AADAC,
MTRNR2L9, TRAPPC3, CYP19A1, TFEC, ARAP1, RNF135, PAK5, LCE1B, MFGE8, UQCC1, RIN1, RNF43, ZNF25, ANKRD65, KCNJ15, STON1, MTMR1, SH3BP4, CCNG1, KCNA7, TRAK1, RACGAP1, ZFP57, GOLIM4, TOMM40L,
HCLS1, SP110, ITGB2, BCL10, DPAGT1, SLC41A3, CROT, S100PBP, IFI16, CRADD, NCOA6, NRM, LOC645177, LINC02909, CCDC117, DBNDD1, ACADL, FRMPD2, ACYP2, NEK10, MYOM2, SIDT2, EVPLL, GLIS1, HNRNPUL1,
H2BC12, H2AC12, FAU, CDK5RAP2, DST, CCM2, SEPTIN9, PLS3, UTP15, ANKRA2, ACTA2, TBC1D17, PNISR, AKT1S1, FGFR2, CLCA2, SERPINB5, FBLN2, ATP2A1, EYS, BRD1, FUZ, RPS6KA1, TUBD1, RPS6KB1,
BTNL8, RUNX1, SVIL, MFF, DZIP3, EGFR, ZNF766, GTF2A2, SEMA6A, MTRNR2L1, SLMAP, CCDC30, ABTB3, DENND1B, IMP4, VMA22, RNF186, ZNF398, MAGOHB, USPL1, ELAC2, SLC1A5, MAMDC2, PLEKHG6, RUNX2,
GBA1, BRWD1, POU2AF1, RFFL, LRP2BP, ANKRD37, CSTF2T, MFN2, ATP2B4, BLMH, SCYL3, PAXBP1, ADRB2, RBPJ, HSPB3, TMEM68, TGS1, LSM2, NNMT, CCNT1, TP53I3, RABEPK, COX6B2, DUS3L, ICAM4,
ASAP1, KPLCE, TACSTD2, PHF3, SHISAL1, SLC8B1, DEDD, SLC25A16, NDUFB5, MRPL47, RNF187, DERL1, RBM47, ZNF683, NCF4, FYN, UTP3, TYW2, MTF2, BACH1, NAA16, MTRF1, LRPAP1, CEP120, HTR2B,
SEMA4B, LRRC37A3, USO1, ABLIM1, ZNF451, SASS6, MAP3K9, CDK12, SYTL1, LOC644090, SRP68, SLC14A1, GDF15, TMEM107, ITIH4, TMEM63B, H3C2, H2AC4, ELF1, SCNN1A, KCTD1, DYNC2I2, PRMT9, RNASEH1, OMD,
ZNF385A, LGALS8, BCL6, RAPGEF5, MFN1, MXRA8, ZNF688, TPP1, NWD1, CIMIP6, HSF1, ACER2, EXOSC2, ERCC1, LUC7L2, FBLIM1, CPEB4, SHLD1, PPP6R1, KCNMA1, ALLC, SLC26A11, SGSH, SETDB2, CAB39L,
CLP1, KHDC4, KAZN, FAM228A, TBL1X, USP31, SERINC5, CORT, TSKU, GCSAM, P2RX7, IGFBP2, ANKRD28, OGFRL1, ICE2, GPX1, CARD8, DUSP9, CAPN2, KRT80, TONSL, LRRC17, AXIN2, TNFSF8, DDAH1,
SMG6, FLRT2, FGF1, JHY, DHX16, SMIM15, SLC29A1, SELENOF, HS2ST1, FNIP2, APTX, VWA5B2, KBTBD6, SLC14A2, RAPH1, RTP5, COPS6, POLDIP3, OR4C16, LINC01638, KRTAP2-4, NUP35, HAS2, VWA7, RCC1L,
GLIPR1L1, TSKS, MAP6D1, MS4A5, HRH1, STAT3, MYL5, MTBP, MRPL13, PPIA, HACD2, EVPL, ZBTB38, STARD6, PHACTR4, OTUB1, GBE1, C18orf54, METTL21A, LONP2, ABCC11, NUP107, MTA2, KIAA1671, GTF2B,
PTX3, ZRANB2, ZFP91, OR2AE1, LPXN, CYFIP1, PRRG2, PERM1, NOSIP, AGT, ADCY7, CLN3, SFN, CNN3, APP, MVB12A, IL21R, H4C3, YJU2B, BST2, RPL27, WDR74, TRPV1, SHC1, KIF25,
TNFSF4, BMERB1, MAD1L1, TBK1, KIAA1586, IFTAP, MPC2, DCAF6, TMEM101, TCEAL7, PAMR1, SPOP, KATNB1, DDX59, RPS7, BAIAP2, PRR14, GABPB2, HOGA1, TBC1D9, ADGRL2, LOC100130520, CXCL11, CD300H, PAGR1,
HSPB8, NME1-NME2, NME1, RMND1, PROCR, DCPH1, LTBP1, LFNG, POLI, CALD1, CITED2, WDR43, RCC2, CAV1, PAK1IP1, C6orf52, SUFU, ACTR1A, ZNF165, SERPINB13, CPN2, LIPI, ITGB3BP, EFCAB7, SLC25A44,
RPS19, SEL1L3, FSCN1, RTN4, PAFAH2, ARFGAP3, MRPL44, PRMT5, EMILIN1, PLEKHG4, BEGAIN, PID1, ILF2, FBN2, MAP3K12, COL7A1, TMCO4, BOP1, TRMT112, PRDX5, RABGAP1, XKR9, S100A3, PCBP3, LACTB2,
HEMK2, LCE1E, SLFN12L, RPA2, SRSF10, CSDE1, PARP10, CD2BP2, AMZ2, UBALD2, HDAC5, RGS16, CAPG, PPFIBP2, FCRLA, RPL38, NCS1, TMEM267, PANX3, FDXR, WBP1L, PCCB, SIRAL2, WDPCP, PC,
MDH1, ECH1, TMIE, SFXN5, PIGL, GNAI1, ALS2CL, PNO1, KRT15, DDR1, SLC9A2, CASP8, GPN1, CLTC, CCDC121, PIH1D2, NKAPD1, METTL17, EIF4A2, RNASE7, ZNF581, FERMT1, DNAH3, CCDC12, BNIP1,
UNC13D, PIK3CA, CAPN3, ZNF705EP, TXLNA, SLX1B, SLX1A, BOLA2B, BOLA2, PRKAG2, F13A1, RPL32, COX7A2L, RBBP5, METTL5, KLHL32, VTA1, PRKAB1, NMBR, CCNH, TUT1, STAT6, NDUFB3, MTMR4, KPNA4,
HYCC2, AP2S1, PDCL3, SSBP1, LYPLA2, CCL26, TBC1D22A, N4BP2, FOXS1, SHOC2, BBIP1, TXLNB, SYT12, SHISA5, PRCD, NUDT4B, LOC100129484, HOPX, COL3A1, TRPM7, TLN2, SCNM1, LYSMD1, H6PD, CDK3,
NPIPB11, FGR, CD59, SMG5, KCNJ12, HSF2, TET2, IKBKB, CTBP1, KRTAP5-3, IFI6, GPR146, BLOC1S5, TFDP2, PIKFYVE, BRMS1L, TAGLN2, SULF1, SLC47A1, SLC43A3, NCEH1, GPT, RNF220, RDH5, PITPNM1,
EDNRA, CSNK1E, ZNF219, TMEM253, SERPINE1, ATAD2B, TFF2, IQCE, GALK2, COPS2, TXNDC12, PLEKHG1, NPIPB5, BTF3L4, SSR4, IDH3G, SUPT7L, SLC4A1AP, PRPSAP2, KDM3A, GPR142, KLHL33, KAT7, VGLL4, ITPRIP,
DUSP6, ZNF530, SEMA5B, PIK3CD, MTMR8, IFNA14, ZBED8L, CHRM3, ADNP, ZBTB11, MYPN, SLC25A20, RAB15, MARS1, LOC101928841, ARHGAP9, DEPTOR, TRIAP1, SMG8, CENPP, WRAP53, TTC5, TP53, SMAD7, MORC3,
THAP1, KIAA1217, ZZZ3, VAMP5, SNX7, RAB27B, PEX7, LCN15, KRT75, SHROOM2, MUC1, GMCL1, TMED10, ZBBX, TGIF1, SLFN12, RPTOR, BLCAP, ST3GAL5, CCN5, WDR46, PFDN6, NFU1, ADAP1, MYORG,
KRR1, FASTKD2, TNFRSF10D, SCG2, IFT172, EPB41, NPIPB9, TMEM128, RBM8A, LIF, CSTF1, BPNT1, AURKA, ZNF473, VRK3, NFIX, MRPS34, EME2, BDKRB1, CYB5R4, CYB561, CCDC198, WBP4, SF3A3, INO80B,
BTRC, RPL5, SRFBP1, POGLUT3, NECAP2, DCT, SLC17A5, RNPC3, GPR137, EMILIN2, ACOX2, EHD3, CAPN14, SATL1, RETREG1, NR1H2, FNTB, BIRC3, ZNF350, SPR, LSG1, CCDC174, ALG10, DHX30, TKT,
TGFBRAP1, RBMXL1, KYAT3, H4C11, TNPO3, FIZ1, UFC1, SSH1, NCAM1, ALG14, FAF1, TYW3, RC3H2, MRPS23, CRYZ, COPS4, VPS33B, NDUFS4, USP15, ATP5F1B, ZNF383, IMPDH1, RPL11, GRXCR2, CEL,
TMEM243, STK40, COX16, STRN3, POLG, LIMCH1, AP4S1, PDE2A, MGST3, HNRNPH1, PTS, TMED5, COX7A2, CCDC18, MEF2A, MAP3K7, N4BP2L2, ATF7IP, TIAM1, LRRC58, ATAD2, ZNF436, PLCB4, SLC7A11, CREM,
CCDC59, ERGIC2, GTF2H4, CAND1, ZNF484, RGS12, NAALAD2, RABGGTB
